GO term: glutamate-cysteine ligase catalytic subunit binding
Species: Drosophila melanogaster
Database: Gene Ontology annotations
Description: Binding to the catalytic subunit of glutamate-cysteine ligase.
Identifier: GO:0035226
Parent terms: is a enzyme binding
Aspect: molecular function
Evidence codes: IBA biological aspect of ancestor; IEA electronic annotation; IPI physical interaction

Genes annotated directly (1):
- Gclm (Glutamate-cysteine ligase modifier subunit): enables, IPI with Gclc PMID:11698394; IPI with Gclc PMID:12954617; IEA; IBA
